biotin metabolic process (GO:0006768)
Mus musculus, miEAA, GO Annotations indirect mature

microRNAs (1):
mmu-miR-149-5p
